Organism: Homo sapiens
Source: miEAA, SM2miR mature

microRNAs (10):
hsa-miR-181b-5p, hsa-miR-663a, hsa-miR-26b-5p, hsa-miR-638, hsa-miR-148a-3p, hsa-miR-195-5p, hsa-miR-29c-3p, hsa-miR-141-3p, hsa-miR-98-5p, hsa-miR-149-3p

microRNA set: Celecoxib
